CCL18 (Homo sapiens): relations recorded in curated interaction databases

CCL18 interacts with BANP (BioGRID) [PMID 33961781]; BHLHE22 (IntAct) [PMID 33179750]; BIRC6 (BioGRID) [PMID 33961781]; CCL11 (IntAct/BioGRID) [PMID 28381538]; CRMP1 (IntAct/BioGRID/HPRD) [PMID 16169070]; EBF3 (IntAct) [PMID 33179750]; EEF1A1 (IntAct/BioGRID/HPRD) [PMID 16169070]; ERG28 (IntAct/BioGRID/HPRD) [PMID 16169070]; FKBP10 (BioGRID) [PMID 33961781]; FLAD1 (BioGRID) [PMID 33961781]; MAPT (IntAct) [PMID 26402096]; PDIA5 (BioGRID) [PMID 33961781]; PITPNM3 (IntAct) [PMID 21481794]; POMK (BioGRID) [PMID 33961781]; PZP (BioGRID) [PMID 33961781]; SHQ1 (BioGRID) [PMID 33961781]; SMAD4 (IntAct) [PMID 33179750]; TLE1 (IntAct/BioGRID/HPRD) [PMID 16169070]; TP53 (IntAct/BioGRID/HPRD) [PMID 16169070]; TRIP10 (BioGRID) [PMID 33961781]; TUBB1 (BioGRID) [PMID 33961781]; TUBB3 (BioGRID) [PMID 33961781]; TUBB8 (BioGRID) [PMID 33961781]; UNC119 (IntAct/BioGRID/HPRD) [PMID 16169070]; USF1 (IntAct) [PMID 33179750].